Organism: Bos taurus
Source: Gene Ontology annotations
Aspect: biological process
Evidence codes: IBA biological aspect of ancestor; IEA electronic annotation; ISS sequence or structural similarity

Genes annotated directly (9):
- DUSP29 (dual specificity phosphatase 29): involved in, ISS; IEA
- DUSP6 (dual specificity phosphatase 6): involved in, IBA; IEA
- DUSP9 (dual specificity phosphatase 9): involved in, IBA
- SPRED1 (sprouty related EVH1 domain containing 1): involved in, IBA; IEA
- SPRED3 (sprouty related EVH1 domain containing 3): involved in, IBA
- SPRY1 (sprouty RTK signaling antagonist 1): involved in, ISS; IBA
- SPRY2 (sprouty RTK signaling antagonist 2): involved in, ISS; IBA; IEA
- SPRY4 (sprouty RTK signaling antagonist 4): involved in, IBA
- TNIP1 (TNFAIP3 interacting protein 1): involved in, IBA; IEA

Genes annotated directly: involved in, IEA (13):
- DUSP10 (dual specificity phosphatase 10)
- EMILIN1 (elastin microfibril interfacer 1)
- EPHA4 (EPH receptor A4)
- EPHB2 (EPH receptor B2)
- FBLN1 (fibulin 1)
- G3MZX4
- GPER1 (G protein-coupled estrogen receptor 1)
- MISO1 (mitochondrial inner membrane subdomain organizer 1)
- NHERF1 (NHERF family PDZ scaffold protein 1)
- PTPN1 (protein tyrosine phosphatase non-receptor type 1)
- PTPRC (protein tyrosine phosphatase receptor type C)
- RANBP9 (RAN binding protein 9)
- SPRED2 (sprouty related EVH1 domain containing 2)

Genes annotated directly: involved in, ISS (4):
ADIPOQ, FLCN, ITGB1BP1, SYNJ2BP

GO term: negative regulation of ERK1 and ERK2 cascade
Any process that stops, prevents, or reduces the frequency, rate or extent of signal transduction mediated by the ERK1 and ERK2 cascade.
Identifier: GO:0070373
Synonyms: down regulation of ERK1 and ERK2 cascade; down-regulation of ERK1 and ERK2 cascade; downregulation of ERK1 and ERK2 cascade; negative regulation of ERK1 and ERK2 signaling pathway; negative regulation of ERK1 and ERK2 signalling pathway; negative regulation of ERK1/2 cascade
Parent terms: is a negative regulation of MAPK cascade; is a regulation of ERK1 and ERK2 cascade
Regulates: negatively regulates ERK1 and ERK2 cascade
